Organism: Danio rerio
Source: Alliance of Genome Resources curated wild-type expression
Aspect: zebrafish anatomy

Genes expressed here (8):
- dlx2a (distal-less homeobox 2a): (Larval:Day 4, RNA in situ) PMID:16534783; (Larval:Protruding-mouth, RNA in situ) PMID:16534783
- nkx3-2 (NK3 homeobox 2): (Larval:Days 7-13, RNA in situ) PMID:17948314
- dlx6a (distal-less homeobox 6a): (Larval:Protruding-mouth, RNA in situ) PMID:16534783; (Larval:Day 4, RNA in situ) PMID:16534783; 1 more
- dlx5a (distal-less homeobox 5a): (Larval:Day 6, RNA in situ) PMID:16534783; (Larval:Protruding-mouth, RNA in situ) PMID:16534783; 3 more
- dlx4b (distal-less homeobox 4b): (Larval:Day 5, RNA in situ) PMID:16534783; (Larval:Protruding-mouth, RNA in situ) PMID:16534783; 1 more
- dlx3b (distal-less homeobox 3b): (Larval:Day 4, RNA in situ) PMID:16534783
- dlx4a (distal-less homeobox 4a): (Larval:Day 5, RNA in situ) PMID:16534783; (Larval:Day 4, RNA in situ) PMID:16534783; 3 more
- dlx1a (distal-less homeobox 1a): (Larval:Protruding-mouth, RNA in situ) PMID:16534783; (Larval:Day 5, RNA in situ) PMID:16534783; 1 more

Structure: anguloarticular
Dermal and endochondral compound bone that results from the fusion of the dermal angular and the endochondral articular and forms the posterior part of the lower jaw. It articulates with the dentary anteriorly and with the retroarticular postero-medially. The anguloarticular is paired.
Identifier: ZFA:0000467
Synonyms: articular
Parent terms: is a dermal bone; is a endochondral bone; part of dermatocranium; part of ventral mandibular arch
